Gene list: Neuropathy sensory spastic paraplegia
Species: Homo sapiens
Database: Enrichr library Rare Diseases AutoRIF ARCHS4 Predictions
Set type: genes associated with a disease
Resource: https://amp.pharm.mssm.edu/geneshot/

Genes (200):
PREPL, SEPTIN5, PI4KA, MAPK8IP3, MAPK8IP1, SPTBN4, PLEKHM2, KCTD2, CHN1, MTSS2, LMTK3, RIMS3, DNM1, PRKCZ, TMEM184B, CLCN4, PPP2R2C, KIF1A, ASPNAT, CLSTN3, APBB1, TEF, DNAJB2, GPRC5B, IGSF8,
BRSK1, HPCAL4, CEP170B, ADAM11, FAM168B, PPP2R1A, ATP1A3, SCAF1, ARHGEF11, SYT1, FAM219A, SYNGR1, PRNP, CALM3, PIP5K1C, KLC1, ANKRD52, OLFM1, NCDN, ITPK1, KCNJ9, SLC22A17, SYN1, SREBF2, ENO2,
TOM1L2, ATXN7L3, TNPO2, ATN1, GABBR1, ADGRB2, ARHGAP35, ADORA1, PTPA, SBF1, YWHAH, ABCA2, APP, MAP4, DIRAS1, PAFAH1B1, GDI1, HCN2, MPRIP, PPP2R5B, DNAJC6, CLIP3, WBP2, CDK16, PODXL2,
NACC2, GNL1, B3GAT1, PNMA8B, SEPTIN4, ARF3, RTN3, LYNX1, ATP6V0A1, YWHAG, SNCB, SCAMP5, MEGF8, CNTNAP1, PDZD4, FBXL16, MINK1, ARL8A, PPP3R1, SORT1, KIAA0513, EPB41L1, BSN, CAMKK2, TPPP,
NDRG4, MAP1A, PPFIA3, KCNQ2, SLC25A22, SPTAN1, PRRC2B, PPP1R9B, TUBB4A, FAM131B, SMG5, CAMTA2, NAPB, NRXN2, PHYHIP, CLPTM1, ZC3H7B, CPLX2, PKD1, UBA1, USP5, THRA, CTIF, KIF5A, SLC17A7,
NCS1, GRIN1, ACTR1A, MTURN, DNAJC5, STXBP1, SCRN1, SLC12A5, ATP2B2, APLP1, MAPRE3, SNPH, KCNH3, TMEM151B, PPFIA4, TMEM63B, SYN2, SNAP91, GNAO1, AP2M1, SYP, PRKAR1B, PACSIN1, CPLX1, PSD,
RAB6B, RALGDS, AK5, FAIM2, SNAP25, SPTBN2, GIT1, TAOK2, GNB1, TMEM59L, DCTN1, CDC42BPB, AP2B1, KIF3C, DYNC1H1, IDS, PRKACA, ZER1, RAB3A, CAMK2A, DLG4, NDFIP1, HK1, GBF1, CLIP2,
STX1B, NGEF, ABR, MAP3K10, GAS7, ARHGEF25, NFE2L1, LGI3, AGAP3, FAM168A, SLC25A23, ACAP3, CEND1, SLC6A17, KLC2, RUSC2, SULT4A1, PLPPR2, TOLLIP, MADD, ATP2A2, MAPK8IP2, CADM3, SLC8A2, RP5-1187M17.10
